TARBP2
Homo sapiens, miEAA, NPInter mature

microRNAs (3):
hsa-miR-134-5p, hsa-miR-3118, hsa-miR-217-5p
